# H3K9me3_IMR90

Organism: Homo sapiens
Source: Harmonizome dataset Roadmap Epigenomics Histone Modification Site Profiles
Set type: histone modification site profile
Association: gene-histone modification site profile associations by modification of histone near gene in cell or tissue
Measurement: histone DNA-binding by ChIP-seq

Genes (401):
AA06, ABCC12, ACTBL2, ACTL7B, ACTRT2, ADAMTSL3, ADGRD1, ADRA1A, AFF2, AGBL4, ANK3, APBB1IP, APCS, APOL3, ARHGAP6, ASIC2, ATP13A5, ATP5F1EP2, ATXN8OS, B4GALNT2, BHLHE22, BHMT, BNC1, BOLL, BTNL8,
BTNL9, C19orf18, C2CD4B, C2CD4D, CABP5, CACNA1B, CACNA1I, CADPS, CBR1, CCT8L2, CD177, CD300A, CDH1, CDH3, CDX4, CERS3, CFAP107, CFAP144P1, CHIT1, CLVS2, CMTM8, CNKSR2, CNTNAP2, COL25A1, CPNE8,
CRMP1, CSNK1A1P1, CTAGE1, CTLA4, CYP4F35P, DBX1, DCAF12L2, DCAF4L2, DCAF8L1, DDI1, DEFB115, DEFB119, DELEC1, DHX40, DMRTA2, DRD5, DSC3, DUOX1, DUOXA1, EBF2, EDA, EGFL6, ELFN1, EMILIN2, EMX1,
EPB41L4A, EPHX2, ESRP1, ESX1, EXOC3L2, FAAH, FADS6, FAM135B, FAM153CP, FAM169A, FAM20A, FBLL1, FERD3L, FEZF2, FLJ36000, FOXD3, FOXI2, FOXI3, FPR2, FRMD8P1, FSIP2, GABRA6, GABRB2, GALNT13, GARIN6,
GATA1, GHSR, GIMAP4, GJB6, GOLGA5, GPR158, GPR26, GPR31, GRM3, GRXCR1, GUSBP10, H2AC1, H2BC1, HCK, HCN1, HEYL, HIF3A, HOXC11, HOXD11, HPSE2, HSFY1P1, HSP90AA6P, HTR1A, HTR2C, IRX3,
ISLR2, KCNA1, KCND3, KCNK12, KCNK13, KCNV1, KDM3B, KLHL35, KLK12, KLK8, KRT18P55, KRT32, KRT9, KRTAP10-8, KRTAP13-2, KRTAP16-1, KRTAP19-2, KRTAP4-1, KRTAP4-6, KRTAP6-3, LAIR1, LHX1, LINC00221, LINC00320, LINC01630,
LOC100129138, LOC100130700, LOC100132215, LOC100506172, LOC100506730, LOC100507651, LOC143188, LOC283731, LOC284412, LOC392364, LOC401320, LPA, LUZP4, LVRN, MACROD2-AS1, MAGEB6, MAGEC3, MAL2, MAP7D2, MARCHF1, MARK1, MARVELD3, MC3R, MCIDAS, MCOLN3,
MEOX2, METTL24, MIR10B, MIR124-1, MIR124-2, MIR1283-1, MIR1283-2, MIR153-2, MIR3129, MIR3150A, MIR3150B, MIR374A, MIR380, MIR431, MIR432, MIR4420, MIR4480, MIR4535, MIR4684, MIR4743, MIR517A, MIR518E, MIR539, MIR545, MIR548Y,
MIR622, MIR888, MIR890, MIR9-1, MS4A3, MS4A5, MS4A7, MT1JP, MYO1H, NAP1L6P, NAPSB, NEFH, NEFM, NEUROG2, NEXMIF, NKAPL, NKX2-1, NKX2-5, NKX2-6, NLRP11, NLRP4, NMUR2, NOS3, NPFFR1, NRG3,
NUP210P1, OLIG1, ONECUT2, OR10H4, OR13G1, OR14C36, OR2L13, OR2M7, OR2T1, OR2T4, OR2W5, OR4C16, OR4K13, OR4K14, OR4Q3, OR4S2, OR51B4, OR5AS1, OR5D16, OR5M9, OR6V1, OR6Y1, OR7C1, OR7G3, OR8U1,
OR8U8, OR9A2, OR9G1, OR9G9, OTUD6A, PAEP, PAGE1, PAK1, PAPOLB, PASD1, PAX1, PCDH17, PCDH8, PCDHA10, PCDHAC1, PCDHB12, PCDHB16, PCDHB17P, PCDHB3, PCDHB4, PCDHGA10, PCDHGA11, PCDHGA4, PCDHGA6, PCDHGA8,
PCDHGB4, PCP4L1, PCSK1, PDE8B, PDHA2, PDILT, PEG3, PGK1, PHOX2A, PI4K2B, PLCG2, PLD4, PLP2, PNCK, PNOC, PON3, POTEC, PPP1R2C, PRAMEF12, PRAMEF2, PRB4, PRLHR, PRR23B, PRR23C, PRSS22,
PRSS3, PRSS38, PTF1A, RBM44, RETREG1, RIMS4, ROCK1P1, RPA2, SAE1, SALL2, SCGB2B2, SCUBE1, SEMA6A, SERPINA12, SGPP2, SHANK3, SHE, SIX2, SLC10A4, SLC15A1, SLC22A16, SLC22A3, SLC2A14, SLC35D3, SLC46A2,
SLC5A5, SLC66A1LP, SLFN13, SNAP91, SNORA11B, SNORA70C, SNORA70G, SNORD108, SNORD115-18, SNORD115-19, SNORD115-23, SNORD115-7, SNORD116-5, SNORD116-8, SOFU1, SOX1, SOX3, SP5, SP9, SPACA7, SPAG6, SPATA22, SPATA31H1, SPHKAP, ST8SIA4,
SULT1C3, SYN2, SYT13, TAC1, TACR3, TARM1, TAS2R16, TBX4, TCF24, TDRD10, TEX14, TFDP3, THBS4, TLR2, TLR4, TMEM132B, TMEM132E-DT, TMEM45B, TNFRSF11A, TNK1, TPO, TSPAN7, TSPAN8, TTBK1, TTL,
UBE2QL1, UCP1, UNCX, VAX1, VSTM1, VSX1, WBP2NL, WIPF3, XAGE5, ZAR1, ZBTB8B, ZFR2, ZIC3, ZIM2, ZNF140, ZNF200, ZNF208, ZNF347, ZNF383, ZNF493, ZNF663P, ZNF677, ZNF735, ZNF781, ZNF814,
ZNF98
